Organism: Homo sapiens
Source: ChEA3 tissue library, brain
Content: genes co-expressed with the factor in samples of this tissue

Co-expressed genes (300):
ANKRD10, CSNK1A1, CKS2, SRSF6, PAICS, SNRPGP10, LSM12, MAPK1IP1L, WEE1, TSPAN6, ZNF286A, SAR1A, CHP1, SERINC5, TMEM209, IGDCC4, FAM76A, SRSF3, PPP1CB, NUSAP1, C6orf62, WTAP, NBPF14, CNOT9, NHSL1,
SDCBP, C1orf56, SRGAP2C, NUP107, CAPZA1, AASS, ARID2, DCLRE1C, SET, EYA3, BZW1, RDH16, MTPAP, TCF12, MORF4L1, TOR1AIP2, NUP43, STRN3, TCF23, RO60, H2AZ1, GSTP1, EIF2S3, TOB1, HAT1,
SALL3, TMEM41B, EIF4E, IDH1, DDX5, CDK1, LYL1, PSMA2, RPL7, RP11-572P18.1, RRM1, EFCAB3, ZFHX4, LDHB, SINHCAF, CBX5, GNAI3, OCLN, SLC35F1, THUMPD1, FANCD2, NDC80, SKIDA1, MCOLN3, NBPF10,
REST, RP11-234B24.6, MAP3K1, CA12, OSTC, ARF6, ENAH, SRP9, FZD3, TECRL, PTGFRN, PATE4, THOC2, THRAP3, PGM3, RBMX, CENPK, SLX4IP, SARNP, MOB1A, TLK1, CSTF1, CTCFL, BARD1, SRSF10,
SLC16A1, STT3A, SOX9, PON2, NEDD1, DUSP6, ADNP, JKAMP, PSMA4, RP11-500M8.7, IAH1, LDHAL6CP, HMGB1, BMPR1A, CCNG1, HSPE1-MOB4, TMEM33, MARCKS, PAFAH1B2, DBI, TMEM236, AEBP2, SSR1, ANP32E, PTTG1,
PSMB1, POGLUT1, CRYZ, ESD, SGPL1, FABP7, RSPRY1, RP11-460G11.2, TOP2A, PRKD3, ANXA5, HMGN2, TMEM170A, CCAR1, REEP3, MAF, MRPL42, FNDC3B, ECT2, CHURC1-FNTB, CASP2, RP1-76C18.1, ADH4, OTX1, ZNF121,
MELK, CCNB1, CALU, GCNT1, NUDT19, KIF23, COPB1, GTF2E1, CKAP2L, EIF3E, CKAP2, RP4-635E18.9, MTF2, ZNF22, ZIC2, BRD8, TGFBR1, MMS22L, TRIM59, G3BP1, TASOR, MIER1, LCLAT1, PSMB6, BRCA2,
PTPRZ1, TRA2A, UBA6, FAM111A, CHEK2, CSRP2, CTC-359D24.3, SPRY1, LY9, TTK, NONO, RHOJ, ZFP42, PSMD11, TP53INP1, SLC34A2, PPP6R3, DAD1, KLHDC8A, CCNB2, HMGB2, ZFAND6, SUMO1, SNRPE, RP11-153M7.3,
WDR35, LINC02898, SHROOM3, MDM4, CHD7, TIA1, INSL6, PHPT1, OTX2, BUB1, NUP37, XRRA1, SRGAP2B, HTRA4, ADH5, ZNF284, HSD17B2, RBPJ, LRATD2, SPATA6, WSB1, ITGB3BP, KPNA2, LTBP1, KIF14,
PSMB5, CRK, CDK6, PDGFC, SLC30A7, ACSM2A, TMED4, UBE2G1, H3P6, SLC22A25, G6PC1, TBL1XR1, ITGB8, CHD1, RAD52, EPHA1, CASP14, ING3, TMEM263, ILF2, RP11-286N22.8, LBR, HBP1, CA14, HAUS8,
KNSTRN, RP11-268I9.1, RARS2, KIF18A, ETNK1, B3GALT1, SLC5A1, KIF20B, KIF20A, ABCA1, EYA4, CLEC17A, PAN3, BIRC5, ATP8B3, PRPF40A, NEMP1, CACUL1, SOX6, RAD51AP1, PAPOLA, MMADHC, POTEC, PSPHP1, CPSF3,
SEC22B, MID1, USP3, ASPM, DLGAP5, DFFA, RANBP17, SEPTIN2, SPDYE21, PDCD4, TP53, ATP6V0D2, SLFN12, CAMK2D, CENPI, EXOSC8, DPAGT1, WNK3, CPNE1, RAP2C, SKA1, PDE6A, SRPRB, SLC39A9, ELOVL6

Transcription factor: TGIF1 (TGFB induced factor homeobox 1)
